Organism: Danio rerio
Source: ZFIN single-gene phenotypes, by affected structure or process
Aspect: biological process

Genes whose perturbation gives this phenotype (2):
- cdk5rap3 (CDK5 regulatory subunit associated protein 3): (delayed) AB + MO1-cdk5rap3 ZDB-PUB-110518-46
- mybl2b (MYB proto-oncogene like 2b): (delayed) mybl2b<cz226/cz226> (WIK) ZDB-PUB-050913-4

Phenotype: G2/M transition of mitotic cell cycle
The mitotic cell cycle transition by which a cell in G2 commits to M phase. The process begins when the kinase activity of M cyclin/CDK complex reaches a threshold high enough for the cell cycle to proceed. This is accomplished by activating a positive feedback loop that results in the accumulation of unphosphorylated and active M cyclin/CDK complex.
Identifier: GO:0000086
Synonyms: mitotic G2/M transition
Parent terms: is a mitotic cell cycle phase transition; is a cell cycle G2/M phase transition
